temperature homeostasis (GO:0001659)
Mus musculus, miEAA, GO Annotations indirect mature

microRNAs (33):
mmu-miR-132-3p mmu-miR-301a-3p mmu-miR-130b-3p mmu-miR-425-5p mmu-miR-669a-3-3p mmu-miR-93-5p mmu-miR-106a-5p mmu-miR-721 mmu-let-7b-5p mmu-miR-324-3p mmu-miR-124-3p mmu-miR-24-3p mmu-miR-362-5p mmu-miR-125b-5p mmu-miR-301b-3p mmu-miR-125a-5p mmu-miR-181a-5p mmu-miR-669o-3p mmu-miR-19b-3p mmu-miR-376b-3p mmu-miR-148b-3p mmu-miR-223-3p mmu-miR-20a-5p mmu-miR-340-5p mmu-miR-136-5p
mmu-miR-148a-3p mmu-miR-106b-5p mmu-miR-152-3p mmu-miR-130a-3p mmu-miR-669a-3p mmu-miR-17-5p mmu-miR-34b-5p mmu-miR-212-3p
